Organism: Homo sapiens
Source: Enrichr library Azimuth Cell Types 2021
Set type: marker genes of a cell type
Resource: https://azimuth.hubmapconsortium.org/

Genes (10):
CLSTN2, CPLX3, FAT1, LAMP5, LINC00298, MYH11, NDNF, PCDH9, TMEM132D, UNC13C

Gene set: Lamp5+ GABAergic Neuron 1 CL0000617
